Recurrent Erosion Of Cornea
Homo sapiens, Harmonizome dataset DisGeNET Gene-Disease Associations

Link: https://www.disgenet.org/browser/0/1/0/C0155119
Set type: disease
Association: gene-disease associations curated from genetic association studies
Measurement: genetic association by data aggregation from genome-wide association and other genetic association studies

Genes (15):
GATA1 ELP1 NTRK1 MBTPS2 MPV17 FGFR3 FGF10 UROS CHST6 GJB2 CTNS COL17A1 FGFR2 TGFBI FOXC2
